gamma-glutamyltransferase
Homo sapiens, Harmonizome dataset GAD Gene-Disease Associations

disease cluster belonging to disease group metabolic (Genetic Association Database)

Set type: disease
Association: gene-disease associations curated from genetic association studies
Measurement: genetic association by data aggregation from genome-wide association and other genetic association studies

Genes (23):
RORA EFHD1 ITGA1 DLG5 CD276 GGT1 FUT2 MLIP ATP8B1 MLXIPL GCKR CEPT1 SLC2A2 HECTD4 HNF1A DRAM2 ALDH2 LRRC75B MICAL3 ZNF827 MYO1B OASL EXOC3L4
